GO term: peptide-O-fucosyltransferase activity
Species: Xenopus tropicalis
Database: Gene Ontology annotations
Description: Catalysis of the transfer of an alpha-L-fucosyl residue from GDP-beta-L-fucose to the serine hydroxy group of a protein acceptor.
Identifier: GO:0046922
Parent terms: is a fucosyltransferase activity; is a catalytic activity, acting on a protein
Aspect: molecular function
Evidence codes: IBA biological aspect of ancestor; IEA electronic annotation; ISS sequence or structural similarity

Genes annotated directly (4):
- pofut1 (protein O-fucosyltransferase 1): enables, IEA; IBA
- pofut2 (protein O-fucosyltransferase 2): enables, IEA; IBA
- pofut3 (protein O-fucosyltransferase 3): enables, IEA; ISS
- pofut4 (protein O-fucosyltransferase 4): enables, IEA; ISS
